Eukaryotic translation initiation factor 3 (EIF3)
Homo sapiens, HGNC gene groups

Identifier: HGNC group 1121

Members (13):
- EIF3A (eukaryotic translation initiation factor 3 subunit A)
- EIF3B (eukaryotic translation initiation factor 3 subunit B)
- EIF3C (eukaryotic translation initiation factor 3 subunit C)
- EIF3D (eukaryotic translation initiation factor 3 subunit D)
- EIF3E (eukaryotic translation initiation factor 3 subunit E)
- EIF3F (eukaryotic translation initiation factor 3 subunit F)
- EIF3G (eukaryotic translation initiation factor 3 subunit G)
- EIF3H (eukaryotic translation initiation factor 3 subunit H)
- EIF3I (eukaryotic translation initiation factor 3 subunit I)
- EIF3J (eukaryotic translation initiation factor 3 subunit J)
- EIF3K (eukaryotic translation initiation factor 3 subunit K)
- EIF3L (eukaryotic translation initiation factor 3 subunit L)
- EIF3M (eukaryotic translation initiation factor 3 subunit M)
